negative regulation of heart contraction (GO:0045822)
Rattus norvegicus, miEAA, GO Annotations indirect mature

microRNAs (3):
rno-miR-150-5p, rno-miR-290, rno-miR-342-3p
